Transcription factor: STAT5B (signal transducer and activator of transcription 5B)
Species: Homo sapiens
Database: ChEA3, ARCHS4 co-expression library
Content: the 300 genes whose expression follows the factor's most closely across public RNA-seq samples

Co-expressed genes (300):
FMNL1, GRK2, ZDHHC18, WAS, AKNA, XPO6, ABTB1, ARRB2, SMAP2, ARHGEF1, ARHGAP45, MYO1F, ARHGAP30, NBEAL2, GMIP, CXCR2, ADGRE5, TNFRSF10C, CXCR1, NADK, ICAM3, CORO1A, GPSM3, WIPF1, NFAM1,
PIK3CD, FAM78A, R3HDM4, ATG16L2, CEACAM3, SUN2, ADGRE3, HLA-B, PBX2, ARAP1, MNDA, ADAM8, FGD3, STAT6, VASP, CCDC88B, RASGRP2, FPR2, GLT1D1, VNN2, RASGRP4, GRK6, ADGRG3, ABCA7, CYTH4,
FAM157A, TXNIP, HLA-A, FPR1, LILRB3, CSK, MMP25, P2RY13, EFHD2, SPI1, FRAT1, STK10, FCGR3B, NCF2, CSF3R, PROK2, JAML, HLA-E, EVI2B, ARHGAP4, HCK, KLF13, LSP1, DOK3, PLCB2,
HCLS1, S1PR4, SIPA1, SBNO2, FGR, PPP1R18, TLR8, MAP3K3, FRAT2, UNC13D, DYSF, DPEP2, HLA-C, CFP, MOB3A, RGS14, GNAI2, EHBP1L1, WDTC1, FLOT2, PSD4, YPEL3, ALOX5, RASSF2, IKZF1,
ZBTB7B, NCF4, MXD1, LRRC25, RAC2, TYK2, LCP1, MCL1, SELL, CYTH1, RARA, LIMD2, KLF2, SIRPB1, SIRPB2, SH3BP1, ARHGAP27, TGFB1, RASAL3, TRANK1, SLC12A9, HCG27, ITGB2, SIGLEC5, SSH2,
FFAR2, STK40, TMC8, DOCK8, NCF1B, SHKBP1, IL6R, SECTM1, SEMA4D, BTN3A1, SLC6A6, HRH2, IL17RA, CD37, RIN3, RAB43, LRCH4, PTPN6, NCF1C, NCF1, ELF4, TBC1D10C, PTK2B, CCR3, ETS1,
STAT5A, HDAC7, PREX1, NIBAN1, MLKL, TNFRSF1B, DOCK2, RASSF5, LFNG, LYN, LILRA2, SAP25, PARVG, PPM1F, MLLT6, RPS6KA1, RIPOR2, MSN, TMC6, IFITM2, CD7, DENND3, ARHGAP25, RNF166, LRP10,
TCIRG1, MYO1G, DEF6, RNF44, PPP1R9B, PHOSPHO1, MBOAT7, PACS1, ATP2A3, LILRA6, CTSS, CSNK1G2, ACAP1, PBXIP1, LCP2, SLC45A4, EML3, ADCY7, GIMAP8, IL4R, TLN1, CARMIL2, ABHD17A, PRKCD, LILRA1,
PTPRC, LILRB2, RASA3, CTDSP1, PTAFR, APBB1IP, ITGAL, ZAP70, NLRP1, GCA, PPP6R1, RASSF3, NOP53, MSRB1, IQSEC1, ZYX, GIMAP1-GIMAP5, DNM2, FBRS, PGGHG, DENND4B, LITAF, FCGR3A, C5AR1, LAPTM5,
FOXO4, FCN1, ISY1-RAB43, SORL1, THEMIS2, TLR6, S100A9, IL16, CPPED1, RHOG, TCF7, CARD11, CR1, RXRA, CCDC69, TRIM25, LENG8, SEC14L1, FLI1, AQP9, HK3, DCAF15, FYB1, MYO9B, RBM38,
TNFRSF14, SASH3, PSTPIP1, OSCAR, TLE5, FAM53B, LILRA5, AP5B1, TAP2, MED25, SIGLEC14, NLRC4, ITGAX, CSF2RB, NLRC5, TLR1, TAP1, IMPDH1, DENND1C, STXBP2, ZNF467, SP1, SLC12A6, PADI4, SH3BP5L,
CYBA, GYPC, ARHGEF2, IGF2R, MARK2, PRKD2, PTPRJ, PIM1, PILRA, PKN1, FAM193B, PLXNC1, LIMK2, UBALD2, TFEB, TLR4, JADE2, SLC25A37, MAN2A2, CD53, PICALM, RGS19, APOBEC3A, CHST15, ARHGEF18
